# DTX1

Organism: Homo sapiens
Source: miEAA, miRTarBase mature

microRNAs (18):
hsa-miR-335-5p hsa-miR-1-3p hsa-miR-6818-3p hsa-miR-3120-5p hsa-miR-4652-3p hsa-miR-6809-3p hsa-miR-6512-3p hsa-miR-1236-3p hsa-miR-6830-3p hsa-miR-4743-3p hsa-miR-593-3p hsa-miR-6720-5p hsa-miR-6895-3p hsa-miR-942-5p hsa-miR-6888-3p hsa-miR-4753-3p hsa-miR-6849-3p hsa-miR-6515-3p
